Organism: Mus musculus
Source: TransmiR v3, ChIP-seq

Level 1: binding at a predicted promoter (17):
- mmu-mir-128-1
- mmu-mir-12191
- mmu-mir-6546
- mmu-mir-1945
- mmu-mir-5104b
- mmu-mir-3099
- mmu-mir-101c
- mmu-mir-5620
- mmu-mir-695
- mmu-mir-12193
- mmu-mir-7217
- mmu-mir-7218
- mmu-mir-7048
- mmu-mir-7668
- mmu-mir-497b
- mmu-mir-12188
- mmu-mir-7082

Level 2: binding at a promoter supported by high-throughput data (28):
mmu-mir-103-1, mmu-mir-1958, mmu-mir-1964, mmu-mir-210, mmu-mir-5125, mmu-mir-5617, mmu-mir-5623, mmu-mir-6359, mmu-mir-6418, mmu-mir-6913, mmu-mir-6952, mmu-mir-6979, mmu-mir-6988, mmu-mir-7000, mmu-mir-7008, mmu-mir-7017, mmu-mir-7020, mmu-mir-7038, mmu-mir-7046, mmu-mir-7052, mmu-mir-7054, mmu-mir-706, mmu-mir-707, mmu-mir-7081, mmu-mir-7237,
mmu-mir-7682, mmu-mir-8102, mmu-mir-8108

Transcription factor: Ythdc1 (YTH domain containing 1)
